Organism: Mus musculus
Source: Enrichr library KOMP2 Mouse Phenotypes 2022
Set type: genes associated with a phenotype
Resource: https://www.mousephenotype.org/

Genes (328):
Slc38a10, Grhl3, Snx10, B3galt6, Nfya, Pdik1l, Phactr1, Inpp5e, Lgr6, Phgdh, Tmem160, Tgds, Atg9b, Fkbp11, Pja1, Cndp2, Kat14, Kpna2, H2bc4, Adamts9, Erlin1, Yipf6, Pygo2, Sox14, Aplnr,
Nucb1, Scrib, Gsg1l, Slc17a9, Washc3, Cnpy4, Top2b, Alkbh6, Aadac, Ccbe1, Myct1, Prss12, Tafa3, Pcsk1n, Pdcd6ip, Inhbb, Fam53a, Spata46, Slc29a1, Hacl1, Ica1l, Fam221a, Hook2, Itgb5, Plekha1,
Dlgap1, Fndc3b, Plcb1, Pde6a, Tango6, Abhd17c, Pole2, Zc2hc1a, Btbd7, Arl16, Upf3a, Adgrl4, Edc3, Tnfrsf18, Pald1, Zbtb48, Ncf1, Ffar3, Meis3, Klk13, Hs3st5, Ppia, Yy2, Barx2, Mark4,
Mmp16, Id3, Zdhhc14, Frmd5, Opn3, Churc1, Kat5, St14, Eef1d, Il1rl2, Apbb2, Ccdc186, Luc7l, Sclt1, Babam1, Bambi, Grik4, Srr, Nhsl2, Resf1, Pvrig, Il20rb, Tmem8b, Gpatch3, Shroom2,
Foxd4, Rbm22, Chst8, Pex3, Med1, Naaladl2, Ms4a4a, Ccdc198, Fcgbp, Tcf21, Fbxo5, Gp2, Abhd13, Aasdh, Trnt1, Gzf1, Malrd1, Ptchd3, Fbn2, Grik5, Gapvd1, Laptm4b, Il21r, Naa10, Cadm1,
Retreg3, Cplane1, Neurl4, Psd, Kbtbd12, Nck1, Rab11fip2, Cops7a, Cdc50b, Fmo3, Mapk6, Stoml1, Unc5cl, Sptan1, Tspan32, Awat2, Xpo5, Ngfr, Trap1, Sparc, Adamts1, Abhd11, Atxn7l2, Hps6, Nemp1,
Extl3, Adamts6, Cuta, Spns2, Prss48, Oprl1, Mfng, Pax6, Negr1, Rbbp4, Cds1, Nans, Dnase1l2, Ifngr1, Wfdc1, Tnfrsf11b, Mycbp2, Eloa, Fer, Il17rc, Rpl12, Crybg1, Fsd2, Helq, Slc9a8,
Mcts1, Tle4, Irx6, Ica1, Cdk6, Cdkn2a, Fth1, Eif2b4, Mib2, Pign, Cav2, Lrrtm2, Asb7, Iglon5, Erich3, Itgb6, Tmc7, Bfsp1, Pcdhb10, Rac1, Slc22a3, Suclg2, Fam32a, Chst2, Camk1d,
Larp6, Pcnt, Pnkp, Flt3, Nr1d1, S100a1, Zc3hav1l, Sufu, Vcan, Hif1an, Ube2f, Tbx1, Peds1, Chsy1, Rnf168, Tacstd2, Pabpc5, Foxe3, Btf3, Foxj3, Rnf10, Gpx7, Crbn, Bag5, Nav3,
Prss35, Ccl28, Krt72, Mgst2, Dnase1l3, Uhrf1, Lmod3, Cxcl1, Nifk, Zkscan7, C1qtnf12, Tnfaip8l1, Mmachc, Nt5e, Tph2, Lrrc8a, Fa2h, Vrk3, Gpc1, Lrrc8c, Epc2, Il9r, Gas6, Osbpl8, Ndrg3,
Tceal1, Akap13, Chuk, Aire, Zc2hc1c, Lrch2, Bbs1, Sack1d, Mthfd2, Lrrtm1, Vwc2l, Ypel2, Ap1s2, Mab21l2, Psph, Kif16b, Adrb2, Pde11a, Niban3, Kcnt1, Hacd3, Dock11, Trak2, Grm6, Gna15,
Rasgrp3, Atrn, Wdr11, Hdgfl3, Eml2, Tbx3, Mfsd1, Adgb, Ipo7, Morc4, Kctd3, Mcl1, Hsd17b4, Catsper3, Slc17a8, Dhx8, Il25, Stim1, Rtl5, Setmar, Iars2, Ubox5, Prpf39, Elk3, Kcnh8, Bcar3,
Asphd1, Arhgap25, Scin, Sstr2, L2hgdh, Ambn, Ccr8, Bex3, Shisal1, Nr1d2, Krit1, Jun, Chd1, Sec24b, Spred1, Vwa2, Cgnl1, Tyro3, Zc3h4, Bloc1s6, Cnpy2, Cacna1f, Chsy3, Tctn1, Pla2g2f,
Ssbp2, Sun5

Gene set: Abnormal Eye Morphology (MP:0002092)
